intracranial sinus thrombosis
Rattus norvegicus, Alliance of Genome Resources disease annotations

Formation or presence of a blood clot (THROMBUS) in the CRANIAL SINUSES, large endothelium-lined venous channels situated within the SKULL. Intracranial sinuses, also called cranial venous sinuses, include the superior sagittal, cavernous, lateral, petrous sinuses, and many others. Cranial sinus thrombosis can lead to severe HEADACHE; SEIZURE; and other neurological defects.

Identifier: DOID:3572
Synonyms: cerebral sinovenous thrombosis; Cranial Sinus Thromboses; Cranial Sinus Thrombosis; Cranial Venous Sinus Thrombosis; CSVT; Intracranial Sinus Thrombophlebitis
Parent terms: is a intracranial thrombosis
Evidence codes: IEA electronic annotation

Associated genes (1):
- Gpx3 (glutathione peroxidase 3): implicated via orthology, IEA based on GPX3 (Hsa)
